Organism: Homo sapiens
Source: singleCellBase
Tissue: Decidua

Markers, PMID 33300223 (2):
- PRL (prolactin)
- IGFBP1 (insulin like growth factor binding protein 1)

Cell type: Stromal cells, Decidua
Subtypes: Decidual stromal cells
Papers: Single-cell RNA sequencing reveals heterogeneity and differential expression of decidual tissues during the peripartum period
